Organism: Homo sapiens
Source: Enrichr library Rare Diseases AutoRIF ARCHS4 Predictions
Set type: genes associated with a disease
Resource: https://amp.pharm.mssm.edu/geneshot/

Genes (200):
PARM1, MIA2, GC, FAM3B, MS4A8, CAPSL, RFX6, UBXN10, CGN, CR392000.1, MYO5C, CLDN7, ERLN, GPA33, CFAP65, SNTN, SMIM5, ERN2, KRT20, PRR15L, C11orf52, F10, HPN, TSPYL1, CAPN9,
PTPN18, CRACDL, TMT1A, CDH17, AGR3, SH3BGRL2, CYSTM1, PAPSS2, MUC13, ADH1C, FAM3D, PLS1, MYH14, FABP1, AGFG2, APOH, C2, CLCA4, LRP11, LGALS4, USH1C, SCG5, ENKUR, SERPIND1, SMIM22,
FAM81B, CIBAR2, LRRC10B, SUSD6, UCN3, TPPP3, GSTA2, ENTPD5, ELF3, PRR15, PDZK1, MFSD6, CCDC190, GCG, AKAP19, ELAPOR1, TMEM176B, GAS2L2, HMGCS2, PDX1, MLXIPL, CMPK1, PIGR, ABCC8, RNF128,
SSR4, SCGN, RBP4, RP11-407N17.3, PTPRN, HNF4A, CFAP161, EPCAM, FMO5, TM4SF4, F2, ST14, F11R, FAM216B, PROS1, NWD1, GCH1, CFAP70, TMC4, FGG, NR0B2, PCSK1, HGD, CFAP52, MYO5B,
CDS1, SERPINA1, SPATA18, SCNN1B, NXPE4, TMBIM6, DRC7, CALCOCO2, APOA2, VILL, RSPH1, PEMT, SAXO2, QPCT, TTR, LRRC46, DNAH3, SLC44A4, CFAP45, ST6GALNAC1, TMED4, CIMIP1, WDR38, RP11-903H12.5, CYP4F12,
VSIG2, RBM47, INS, CEACAM1, SMLR1, DNAH5, CCDC78, TSPAN8, CDC42BPG, EPHX2, SCP2, TEKT1, C1orf87, RIN2, SLC7A2, SACK1E, CPE, HEPACAM2, SEMA4G, DRC3, A1CF, CCDC17, DNAJA4, CLDN8, ARFGEF3,
CHST9, CLMN, MIR1199, C11orf16, CEACAM5, PRR29, MAN1A1, TMEM59, CDH1, PCSK2, SLC27A2, RP11-467J12.4, TSPAN1, MINDY1, PLEKHS1, ERBB3, SLC40A1, DNAI1, MOB1B, SLC26A3, PIGZ, CNGA4, GSTA1, CDHR3, CFAP157,
SMPDL3A, VIL1, ERO1B, TMEM45B, FXYD3, PTPN3, SLC38A4, CLXN, GALNT3, TPD52, TFF3, LDLRAD1, TJP3, BICDL2, CD46, MUC15, DHRS9, TGOLN2, MYO1D, EPB41L4B, CD164L2, HADH, NAA20, ISX, CHGB

Set: Hypermanganesemia with dystonia polycythemia and cirrhosis
